# response to corticotropin-releasing hormone

Organism: Homo sapiens
Source: Gene Ontology annotations
Aspect: biological process
Evidence codes: IEA electronic annotation

Any process that results in a change in state or activity of a cell or an organism (in terms of movement, secretion, enzyme production, gene expression, etc.) as a result of a corticotropin-releasing hormone stimulus. Corticotropin-releasing hormone is a peptide hormone involved in the stress response.

Genes annotated directly (1):
- CARTPT (CART prepropeptide): involved in, IEA

Further genes annotated to more specific terms (5):
CRHR2, CRHR1, NR4A1, NR4A2, NR4A3

Identifier: GO:0043435
Synonyms: response to corticoliberin stimulus; response to corticotropin-releasing factor stimulus; response to corticotropin-releasing hormone stimulus; response to CRF stimulus; response to CRH stimulus
Parent terms: is a response to peptide hormone
Child terms with annotated genes: cellular response to corticotropin-releasing hormone stimulus (5)
